Organism: Homo sapiens
Source: Enrichr library Rare Diseases AutoRIF ARCHS4 Predictions
Set type: genes associated with a disease
Resource: https://amp.pharm.mssm.edu/geneshot/

Genes (200):
NCF1 MYO1F SQOR IL17RA SMAP2 LCP2 PLCB2 IFNGR2 IL10RA NFKB2 CYBB CEBPB CORO1A SLC15A3 LILRA6 TYROBP HLA-B AMPD3 APBB1IP ALOX5 MOB3C AP5B1 SLC43A2 RELT CHST15
FGR TOM1 NPL CD53 SIGLEC9 NINJ1 MPEG1 TEP1 PLEKHO1 TNFSF13 FMNL1 NOD2 LILRB3 GMIP STAT6 TCIRG1 CCR1 GPR84 ZC3H12A SIGLEC1 TLR4 NCKAP1L FERMT3 AOAH DOCK2
CSF1R STX11 RAPGEF1 FCER1G AQP9 GBP2 THEMIS2 ADGRE5 EVI2B ADAM8 HCK HLA-E EHBP1L1 VAV1 LILRB1 LILRB4 CTSZ BCL3 HCLS1 PSAP SIPA1 PRKCD CD4 MGAT1 GPSM3
ADCY7 EMILIN2 HLA-A LYN GRN STXBP2 PIK3R5 CD14 TNIP1 LRRC25 ARAP1 OSCAR PARVG SUN2 CYBA WAS LGALS9 MX2 NCF2 PILRA LCP1 SBNO2 ELF4 PTPN6 TYMP
MYD88 RIN3 TMEM127 PTAFR IL4R PLBD1 TLR8 TNFRSF1B C5AR1 MYO9B IFI30 PARP12 PPP1R18 ITGAM ARHGAP27 LILRB2 ITGAX C3AR1 NFAM1 DOK3 MAPKAPK2 CSF2RB LITAF ARHGAP4 VSIR
GRK2 IRF5 KCNQ1 LSP1 RHOG PARP10 IL6R VASP ARHGAP30 OGFR WIPF1 ADGRE2 TGFB1 SIRPA RNF19B CD300LB CSK TRIM25 FCGRT HLA-DRB1 NCF4 TBXAS1 IRF1 ACSL1 CD68
RASSF5 KLF13 RPS6KA1 SECTM1 GNAI2 SAMHD1 CTSS CTDSP1 HK3 TNFRSF14 CYTH1 FCGR2C UNC93B1 STK40 TYK2 EFHD2 CD163 RELB TLR2 PLAUR CTSH NCF1C ANXA11 CCR5 ARRB2
MYO1G RXRA ELL TFEB ADA2 PPM1M PLEKHO2 NCF1B TNFAIP2 ARHGAP45 DHX58 SH3BP1 NLRC5 EHD1 CYTH4 LAPTM5 PIK3AP1 C1QC NADK CFP MAN2B1 APOBR SPI1 TAP1 FCGR3A

Set: Complement receptor deficiency
